Set: TG(20:3(5Z,8Z,11Z)/22:4(7Z,10Z,13Z,16Z)/22:5(4Z,7Z,10Z,13Z,16Z))
Species: Homo sapiens
Database: Harmonizome dataset HMDB Metabolites of Enzymes
Link: http://www.hmdb.ca/metabolites/HMDB51257
Set type: metabolite
Association: protein-metabolite associations by manual literature curation
Measurement: association by literature curation

Genes (34):
MGLL LIPA MOGAT2 LIPE LPL LIPG APOC3 PNPLA3 PNPLA4 SLC27A1 PNLIPRP1 CES1 APOA5 MOGAT1 DGAT2 CPT1B DGAT1 MOGAT3 CEL PNLIP APOB CD36 CPT1A P4HB CPT2
PLB1 APOA4 MTTP APOA1 LIPF LIPC CETP PNLIPRP2 APOE
